HAX1
Homo sapiens, Enrichr library BioPlex 2017

Set type: proteins that physically interact with the named protein or belong to its complex
Resource: http://bioplex.hms.harvard.edu/

Genes (52):
ANK2, APOD, ATP4A, CALB2, CAMK2A, CAMK2B, CAMKV, CDK20, CNTN1, CRMP1, DCLK1, DCX, DNM1, DNM1L, DPP6, DPYSL2, DPYSL3, DPYSL5, EDIL3, EPB41L1, GNAO1, GNG2, GPD2, GPM6A, GPM6B,
GRIA2, H1-5, H2BC13, HPCA, HPCAL1, L1CAM, LASP1, MAP2, MAPRE3, MAPT, NAPB, NCALD, NCAM1, NDRG4, NTM, PRKAR2B, RAB3A, RAB6B, SCAMP1, SNAP91, STX1A, STX1B, STXBP1, SYN1, SYN2,
SYT1, VSNL1
